Gene list: glutathione
Species: Homo sapiens
Database: Harmonizome dataset GeneRIF Biological Term Annotations
Set type: biological term
Association: gene-biological term associations from literature-supported statements describing functions of genes
Measurement: association by literature curation

Genes (170):
ABCB1, ABCC1, ABCC2, ABCC4, ACE, ACP1, ACP5, ADH1C, ADM, AIFM1, AKT1, ALB, ALDH7A1, APOA4, APP, AS3MT, ATF3, ATF4, ATOX1, ATP7A, ATP7B, BCL2, BHMT, CASP8, CAT,
CCN2, CDKN2A, CDO1, CEBPE, CFTR, CHCHD4, CLIC1, COQ10A, CRYGS, CTH, CXCL8, CYBA, CYP1A1, CYP2E1, DAPK1, DPP3, EIF2A, EIF2AK3, EPHX1, EPS8, ERBB2, ERCC1, ERO1A, ERO1B, ESR2,
ETS1, FAS, FOSL1, G6PD, GCLC, GCLM, GFER, GGT2P, GLRX, GLRX2, GPX1, GPX2, GPX3, GPX4, GPX7, GPX8, GSR, GSS, GSTA1, GSTA2, GSTA3, GSTA4, GSTK1, GSTM1, GSTM2,
GSTM3, GSTM4, GSTO1, GSTO2, GSTP1, GSTT1, GSTT2, GSTZ1, HMOX1, HP, HPGDS, HSPB1, IDH1, IGF1, IL1A, IL27, IL6, ISCU, ITGA2B, ITGB3, KLF4, LANCL1, LMNA, LTC4S, MAP3K1,
MAP3K5, MAPK1, MAPK14, MAPK3, MAPK8, MB, MBD2, MGMT, MGST1, MMP2, MTHFR, MYC, NFAT5, NFE2L2, NFKB1, NOS2, NOS3, NQO1, NR5A1, NRDC, PARK7, PDIA2, PLA2G6, PLCB3, PON1,
PRDX2, PRDX6, PTEN, PTGES, PTGS2, QSOX1, RARA, RARB, RGN, RORA, RPL23, RPS13, SELENBP1, SELENOH, SERPINB5, SIRT1, SLC13A3, SLC15A1, SLC22A6, SLC23A1, SLC23A2, SLC25A11, SLC31A1, SLC7A11, SMAD3,
SMPD3, SNCA, SOD1, SOD2, SPI1, SPTBN5, TGFB1, TIAM1, TLCD3A, TNF, TP53, TP73, TTR, TXN, TXNRD1, TXNRD2, UGT1A1, UMOD, USP2, USP9X
